# osteogenesis imperfecta type 19

Organism: Rattus norvegicus
Source: Alliance of Genome Resources disease annotations
Evidence codes: IEA electronic annotation

An osteogenesis imperfecta characterized by prenatal fractures and generalized osteopenia, with severe short stature in adulthood, variable scoliosis and pectal deformity, and marked anterior angulation of the tibia that has material basis in hemizygous mutation in MBTPS2 on chromosome Xp22.12.

Associated genes (1):
- Mbtps2 (membrane-bound transcription factor peptidase, site 2): implicated via orthology, IEA based on MBTPS2 (Hsa)

Identifier: DOID:0111847
Synonyms: OI19; osteogenesis imperfecta type XIX
Parent terms: is a X-linked recessive disease; is a osteogenesis imperfecta
